# positive regulation of interleukin-17 production

Organism: Rattus norvegicus
Source: Gene Ontology annotations
Aspect: biological process
Evidence codes: IEA electronic annotation; IMP mutant phenotype; ISO sequence orthology; ISS sequence or structural similarity

Any process that activates or increases the frequency, rate, or extent of production of any member of the interleukin-17 family of cytokines.

Genes annotated directly (9):
- Card9 (caspase recruitment domain family, member 9): involved in, ISS; IEA; ISO
- Ccn1 (cellular communication network factor 1): involved in, IMP PMID:27653023
- Opa1 (OPA1, mitochondrial dynamin like GTPase): involved in, ISS; ISO
- Osm (oncostatin M): acts upstream of, ISO
- Phb1 (prohibitin 1): involved in, ISS; ISO
- Prkcq (protein kinase C, theta): involved in, ISS; ISO
- Slc7a5 (solute carrier family 7 member 5): acts upstream of, ISO
- Sphk1 (sphingosine kinase 1): involved in, IMP PMID:28284343
- Tgfb1 (transforming growth factor, beta 1): involved in, ISS; IEA; ISO

Genes annotated directly: involved in, IEA; ISO (6):
- Il12b (interleukin 12B)
- Il2 (interleukin 2)
- Il23a (interleukin 23 subunit alpha)
- Myd88 (MYD88, innate immune signal transduction adaptor)
- Nod2 (nucleotide-binding oligomerization domain containing 2)
- Zbtb7b (zinc finger and BTB domain containing 7B)

Genes annotated directly: involved in, ISO (10):
Arid5a, Ccl1, Il15, Il18, Il21, Il6, Ly9, Nr1h4, Rftn1, Slamf6

Further genes annotated to more specific terms (1):
Btk

Identifier: GO:0032740
Synonyms: positive regulation of CTLA-8 production; positive regulation of Cytotoxic T-lymphocyte-associated antigen 8 production; positive regulation of IL-17 production; up regulation of interleukin-17 production; up-regulation of interleukin-17 production; upregulation of interleukin-17 production
Parent terms: is a positive regulation of cytokine production; is a regulation of interleukin-17 production
Regulates: positively regulates interleukin-17 production
Child terms with annotated genes: positive regulation of interleukin-17A production (1)
